Organism: Xenopus tropicalis
Source: Gene Ontology annotations
Aspect: molecular function
Evidence codes: IBA biological aspect of ancestor; IEA electronic annotation

Genes annotated directly (1):
- mri1: enables, IEA; IBA

GO term: S-methyl-5-thioribose-1-phosphate isomerase activity
Catalysis of the reaction: S-methyl-5-thio-alpha-D-ribose 1-phosphate = S-methyl-5-thio-D-ribulose 1-phosphate.
Identifier: GO:0046523
Synonyms: 5-methylthioribose-1-phosphate isomerase activity
Parent terms: is a intramolecular oxidoreductase activity, interconverting aldoses and ketoses
